4-alpha-glucanotransferase activity
Candidozyma auris, Gene Ontology annotations

Catalysis of the transfer of a segment of a (1->4)-alpha-D-glucan to a new 4-position in an acceptor, which may be glucose or (1->4)-alpha-D-glucan.

Identifier: GO:0004134
Parent terms: is a hexosyltransferase activity
Aspect: molecular function
Evidence codes: IEA electronic annotation

Genes annotated directly (1):
- CJI97_003275: enables, IEA
